Organism: Drosophila melanogaster
Source: Alliance of Genome Resources disease annotations
Evidence codes: IEA electronic annotation

Associated genes (2):
- Cad88C (Cadherin 88C): implicated via orthology, IEA based on Cdh23 (Mmu)
- Cad87A (Cadherin 87A): implicated via orthology, IEA based on CDH23 (Hsa)

Disease: autosomal recessive nonsyndromic deafness 12
An autosomal recessive nonsyndromic deafness that is characterized by prelingual onset with severe to profound, stable hearing loss and has material basis in mutation in the CDH23 gene on chromosome 10q22.
Identifier: DOID:0110467
Synonyms: autosomal recessive deafness 12; AUTOSOMAL RECESSIVE NONSYNDROMIC HEARING LOSS 12; DFNB12
Parent terms: is a autosomal recessive nonsyndromic deafness
